# lamellar body

Organism: Homo sapiens
Source: Gene Ontology annotations
Aspect: cellular component
Evidence codes: IDA direct assay; IEA electronic annotation; TAS traceable author statement

A membrane-bounded organelle, specialized for the storage and secretion of various substances (surfactant phospholipids, glycoproteins and acid phosphates) which are arranged in the form of tightly packed, concentric, membrane sheets or lamellae. Has some similar properties to, but is distinct from, a lysosome.

Genes annotated directly (6):
- NAPA (NSF attachment protein alpha): located in, IEA
- KRTDAP (keratinocyte differentiation associated protein): located in, IDA PMID:15140226
- SFTPA1 (surfactant protein A1): located in, TAS; IEA
- SMPD1 (sphingomyelin phosphodiesterase 1): located in, IEA
- SFTPA2 (surfactant protein A2): located in, TAS; IEA
- ABCA3 (ATP binding cassette subfamily A member 3): located in, IDA PMID:27177387

Genes annotated directly: located in, TAS (4):
- CKAP4 (cytoskeleton associated protein 4)
- SFTA3 (surfactant associated 3)
- SFTPB (surfactant protein B)
- SFTPC (surfactant protein C)

Further genes annotated to more specific terms (9):
LAMP3, KLK7, CTSH, TMEM63B, SPINK5, NAPSA, ANXA7, KLK5, ABCA12

Identifier: GO:0042599
Synonyms: lamellar granule; membrane-coating granule
Parent terms: is a secretory granule
Child terms with annotated genes: alveolar lamellar body (8); epidermal lamellar body (4); lamellar body membrane (4)
